Organism: Homo sapiens
Source: Probes & Drugs

Targets (5):
- CYP2C19 (cytochrome P450 family 2 subfamily C member 19): biochemical pActivity 5.82
- CYP2D6 (cytochrome P450 family 2 subfamily D member 6 (gene/pseudogene)): biochemical pActivity 5.82
- CYP3A4 (cytochrome P450 family 3 subfamily A member 4): biochemical pActivity 5.82
- HSD17B1 (hydroxysteroid 17-beta dehydrogenase 1): biochemical pActivity 7.19
- HSD17B2 (hydroxysteroid 17-beta dehydrogenase 2): biochemical pActivity 6.06

Compound: PD084457
